# GO0031442 positive regulation of mrna 3 end processing

Organism: Homo sapiens
Source: miEAA, miRWalk GO mature

microRNAs (13):
hsa-let-7a-5p, hsa-let-7e-5p, hsa-miR-100-5p, hsa-miR-1226-3p, hsa-miR-1296-5p, hsa-miR-155-5p, hsa-miR-192-5p, hsa-miR-215-5p, hsa-miR-23b-3p, hsa-miR-24-3p, hsa-miR-26b-5p, hsa-miR-320a-3p, hsa-miR-615-3p
